CCDC17 (coiled-coil domain containing 17)
Homo sapiens, ChEA3 tissue library, innate immunity

Content: genes co-expressed with the factor in samples of this tissue

Co-expressed genes (300):
TMEM81, LSMEM1, HPX, RP11-456P18.2, DCAF4L1, AURKC, RNF185, AOC2, CT45A11P, MAFG, CHRNA10, SIRT7, ZNF211, ATP2A1, CTD-2666L21.1, ATG4D, RAPSN, RP11-779O18.2, LATS2, ATP6V1C1, PPP4R1L, RRAGC, OVGP1, CYP2D7, NXF1,
GJC2, FKRP, CC2D1B, TJAP1, SLC6A13, NFKBIB, CDK11A, SIK3, CLASRP, CD99P1, GARIN1A, DNAJC27, ELL, C9orf152, RBM22, TBC1D15, SH3GL1P3, AEN, WDR20, SNAPC1, MYBPC3, MAP1LC3B, FLCN, SUPT6H, SNX16,
EWSR1, HNRNPCP1, VEGFD, PYY2, SAP30BP, CRLF1, MYH8, GPATCH3, RPS15AP36, YTHDF3, COXFA4L3, SLC6A3, C1orf116, GPR3, RPSAP44, PTP4A2P1, GAGE10, LRRFIP2, GMEB2, SLC25A31, FNDC7, C2orf66, OOSP1, SPATA2, CLK3,
IGBP1P4, DNAJC8, IER3, TOM1, IL19, SCML1, AP5Z1, TMEM222, RP11-2C24.5, TNFRSF10D, MAP2K3, ELMO3, GET4, MNMIP1, HPN, CDKL4, RP11-434D12.1, SLC25A34, MRPS31P2, STX4, SCN1B, ZNF317, POMZP3, RP11-35N6.6, CCDC174,
STX3, PPP2R2D, GOLGA6A, CREBRF, TRIM75, GPN2, MED27, TAF13, CACTIN, CD7, GJB2, KMO, ZFYVE28, ANKRD31, SLC25A44, CRY2, TSC1, E2F6, LRG1, IER5, ATXN7L2, CDKN1A, GCNA, KRTCAP3, RNF10,
ABCF1, YTHDF1, AC012512.1, SCAF4, UFD1, MED26, NBPF25P, IL24, SAFB2, PYGM, MB21D2, RBBP6, WI2-1896O14.1, MTND4P26, CCM2, CRTC2, CPNE9, WASHC2C, SAT1, MAFK, DNASE1L2, C19orf47, LIN37, MAD2L1BP, RP11-419C5.2,
STX5, TREML3P, C1QTNF12, BCRP3, IP6K1, LRRC66, WASHC2A, MUC17, TUFT1, RHBDD3, CDC42BPG, MOB2, MTCH1, YY1AP1, SOCS3, SRRT, GAK, RYBP, SIRT1, GPAT4, EREG, ELL2, MXD1, FREY1, ICAM4,
MED15, WDR25, ACTN2, ZNF222, AC011515.2, UBE2S, MAGEB17, PLK3, PCF11, GOLGA6B, MTCO3P43, NFKBIA, NUTM2F, CXCL2, ADAM5, KRTAP5-1, RP11-589C21.2, DNAJB6, ZNF276, HLX, RP11-443P15.2, ZSWIM8, ZNF654, RP11-104H15.12, RP11-175I6.1,
AC073410.1, RP11-397E7.4, PDRG1, B3GNT4, EIF1, SLC22A13, TEX10, SCNN1D, RFPL3S, DLX2, SLU7, AGAP6, MRPS15P1, FGF18, RPS20P4, PPP3CC, C18ORF21, BTBD6P1, TXNL4B, HSPA6, MTND2P2, MTND3P10, VN1R67P, NAA60, TRIM64EP,
SBSN, NR1D1, KRT18P63, MARK2P6, RABGEF1, ZC3H3, CNTF, RANBP3, MTND4LP14, ZNF878, KCND1, ZFYVE1, CYP4Z2P, RP11-304C12.4, SLC6A19, BTBD19, AMELX, THAP1, MTND1P32, SPDYE14, ZNF622, ACTRT1, RP1-197J16.1, OR2H4P, SNIP1,
MROH1, RP11-73E17.3, RP11-511B7.1, MSX2P1, MTND4LP22, RP11-428G5.4, ATP6V0E1P3, IGHV3-57, ALDH8A1, CTD-2323K18.2, RPL23AP92, TRAJ3, BAAT, TRAJ4, TICAM1, TVP23BP1, RP5-967N21.7, RP11-81H14.4, KRTDAP, FAM229A, GNPTG, CTD-3088G3.8, DNAJA1, RP11-111F5.6, NF1P11,
NFKB2, OMP, FOLR2, MARK2P9, COX6CP14, SQOR, E4F1, OTUD5, IQCN, TPTE2, MYH2, NPY1R, RP11-815I9.5, RP11-812E19.9, ZNF534, ZNF335, RP4-635A23.4, NANS, RP11-480G7.2, NF1P6, RPL9P2, TTC4, RP11-874G11.1, IGHV3OR16-8, OR1J1
